Organism: Canis lupus familiaris
Source: Gene Ontology annotations
Aspect: biological process
Evidence codes: IBA biological aspect of ancestor; IEA electronic annotation

Genes annotated directly (2):
- DOT1L (DOT1 like histone lysine methyltransferase): involved in, IBA
- SIRT1 (sirtuin 1): involved in, IBA

Genes annotated directly: involved in, IEA (6):
HAT1, ATRX, SIRT6, RIF1, DAXX, EZH2

GO term: subtelomeric heterochromatin formation
The compaction of chromatin into heterochromatin at the subtelomeric region.
Identifier: GO:0031509
Synonyms: chromatin silencing at telomere; heterochromatic silencing at telomere; subtelomeric heterochromatin assembly; subtelomeric silencing; telomere chromatin silencing; Telomere Position Effect
Parent terms: is a constitutive heterochromatin formation
